Transcription factor: ZNF689 (zinc finger protein 689)
Species: Homo sapiens
Database: ChEA3 tissue library, lymphatic
Content: genes co-expressed with the factor in samples of this tissue

Co-expressed genes (300):
PMS2P1, FAM217B, COPS4, GON7, PMS2P7, TMSB4XP4, TRIM68, PIK3CD, CFAP157, MRPL45, CSTF2T, DCAF11, ZNF408, PHTF1, BRD7P4, POGK, CD300C, RPS7P11, PIK3R4, ZNF197, PCMT1, CTAGE15, PIGM, ING3, NT5C2,
TMEM11, RP11-500M8.7, MPP4, CKLF, PLPBP, TFIP11, JKAMP, PLCXD2, DORIP1, PPP1R14D, DCAF1, TPMTP1, FANCF, CDC23, PHOSPHO2, MED20, SPRYD3, MTCO1P2, TGOLN2, CYP4F22, POC1B-GALNT4, ATXN7L2, KATNA1, RP11-12M9.4, AC013264.1,
USP38, SPAG1, RAB8A, TAPBPL, PMS2P5, RPL23AP7, CTD-2132N18.3, ATG13, ACD, ZGPAT, METTL14, RBM12, ATP5F1EP2, WDR37, ARB2A, C1orf56, CNOT8, ITGAM, SCRN3, PCGF6, PPP2R5D, RP11-288E14.2, ZNF286A, AQR, CTD-2554C21.1,
LDHAP4, RP11-529K1.3, RPA2, MTNAP1, CWC27, PDK3, ASF1A, PSME2P2, CTC-512J14.7, CCDC74BP1, SNX19P3, SIGLEC7, ACTBP1, ETHE1, SIX3, NCR3, DPF2, DCTD, GIMAP6, STYX, CKLF-CMTM1, HK1, LIG4, TAF1B, RAD18,
FAM185A, ACTBP7, NPEPPS, GIMAP2, VCF1, RP11-104G3.7, NMI, RP11-234B24.6, ZNF324, PLPPR3, C20orf96, VPS4B, VAMP7, IKBKE, PIGC, ACTG1P23, RPL15P18, TEFM, LEO1, BNIP3P1, AC007229.3, UBAC2, RP11-340I6.6, LRRC40, TAF12,
OSM, ALG9, UPRT, PLEKHF1, GS1-124K5.12, TINF2, ACTBP8, GOLGA8S, CACYBPP2, TMEM169, GOT2P2, GPR68, LMOD3, SNRPEP2, LTB, KRT81, ZNF699, IL18R1, IL18RAP, ACTR8, AP2B1, TMEM126A, CTB-52I2.4, NUS1P1, ARL6IP5,
CTD-2313D3.1, TRIM21, ACTBP14, STK26, NFYA, GPX1P1, TEX30, STK17B, RP11-371A22.1, HENMT1, C4orf46, TYW1B, SCLT1, PRMT3, ISOC1, ACTG1P19, RP11-134E15.2, ATP8A2P2, CTC-554D6.1, ZNF77, PMS2P4, DIABLO, SNX1, ARL3, SYS1-DBNDD2,
EXOSC3P1, RP11-729L2.2, RP11-64K7.1, CATSPER1, GOT2P3, ZNF106, CYSLTR2, TAGLN2P1, NIF3L1, HSPE1-MOB4, POGLUT2, RP11-574F21.3, ACTG1P20, SLC61A1, RP11-47G11.2, SAMD9, POLE3, RP11-745O10.4, CCDC142, MSANTD4, PROSER1, RPA1, TMIGD2, PLEKHA3P1, CALHM2,
INSYN2B, TRIAP1, INIP, RETREG3, SLA, CTD-3138B18.4, RP11-463D19.2, SPN, HRH4, RORC, SELPLG, KRT8P48, EWSR1, DSTYK, MCEMP1, MYL12A, THAP1, ATP8B4, MTM1, ACTG1P11, ACTG1P2, ERVFRD-3, APOBEC3G, ARL8B, ZNF155,
ZFYVE1, RSPH4A, C14orf119, TNFRSF18, EIF4A1P10, CNOT7, RNF146, RP11-665C16.9, RAB1C, EIF4A1P4, DAZAP2, SLC36A1, CTD-2583A14.10, RPL5P4, ACTBP9, LINGO4, AREL1, G6PC2, TOMM20P2, PRIM1, TMEM184C, HNRNPA1P8, CTR9, MRPS36P1, STAG3L1,
RP11-438L7.3, ABHD13, ESYT1, KRT86, BECN1, ERAP1, CLP1, RP11-599B13.6, ABC13-47656900H15.1, MXRA5Y, SPCS2P4, RP11-488C13.1, RPS6KA1, COMMD3, CRACR2A, NOD2, MYD88, GRAMD4P3, SNRNP27, TNF, HNRNPA3P7, BIN2, AC006014.8, TCEA1P4, ARHGEF6,
MRPL30P1, AC005488.11, CTD-3214H19.4, MKS1, MFAP1, KLF12, TBK1, CFL1, EFL1P1, CDK2AP2, PLCH1, RP11-177C12.1, AL022067.1, POLR2B, RP11-815N9.2, RAE1, RP11-39C10.1, POGLUT1, WIZP1, RP5-1028K7.3, HNRNPA3P4, OSTF1, PEX11B, RPL7P32, RIMOC1
